# response to lipid

Organism: Homo sapiens
Source: Gene Ontology annotations
Aspect: biological process
Further genes annotated only to more specific terms: 798
Evidence codes: IDA direct assay; IEA electronic annotation; ISS sequence or structural similarity

Any process that results in a change in state or activity of a cell or an organism (in terms of movement, secretion, enzyme production, gene expression, etc.) as a result of a lipid stimulus.

Genes annotated directly (4):
- ABCG1 (ATP binding cassette subfamily G member 1): involved in, IDA PMID:16556852
- CD36 (CD36 molecule (CD36 blood group)): involved in, ISS; IEA
- PPARG (peroxisome proliferator activated receptor gamma): involved in, ISS PMID:9568715
- VPS4B (vacuolar protein sorting 4 homolog B): involved in, IDA PMID:16757520

Genes annotated directly: involved in, IEA (10):
INSIG2, GATA2, PDX1, PCNA, TGFBR2, SREBF1, NTSR1, PTGER4, CA3, NKX3-1

Identifier: GO:0033993
Parent terms: is a response to chemical
Child terms with annotated genes: response to lipid hydroperoxide (3); response to estradiol (110); response to lipopolysaccharide (276); response to retinoic acid (95); response to vitamin A (13); response to vitamin D (31); response to testosterone (39); response to triglyceride (4); response to prostaglandin (31); response to sterol (33); response to steroid hormone (258); response to fatty acid (58); cellular response to lipid (533); response to bile acid (6); response to dehydroepiandrosterone (3); response to forskolin (16); response to 1-oleoyl-sn-glycerol 3-phosphate (1); response to phorbol 13-acetate 12-myristate (12); response to astaxanthin (1)
